# Halothane

Organism: Homo sapiens
Source: Harmonizome dataset DrugBank Drug Targets
Set type: drug
Association: protein-drug associations by manual literature curation
Measurement: association by literature curation

A haloalkane comprising ethane having three flouro substituents at the 1-position as well as bromo- and chloro substituents at the 2-position. (Chemical Entities of Biological Interest Ontology, CHEBI_5615)

Genes (35):
- GABRA3 (gamma-aminobutyric acid type A receptor subunit alpha3)
- GABRG2 (gamma-aminobutyric acid type A receptor subunit gamma2)
- KCNJ3 (potassium inwardly rectifying channel subfamily J member 3)
- KCNJ6 (potassium inwardly rectifying channel subfamily J member 6)
- GABRE (gamma-aminobutyric acid type A receptor subunit epsilon)
- GABRG3 (gamma-aminobutyric acid type A receptor subunit gamma3)
- ALB (albumin)
- ATP2C1 (ATPase secretory pathway Ca2+ transporting 1)
- GABRQ (gamma-aminobutyric acid type A receptor subunit theta)
- GABRA5 (gamma-aminobutyric acid type A receptor subunit alpha5)
- GABRA6 (gamma-aminobutyric acid type A receptor subunit alpha6)
- KCNN4 (potassium calcium-activated channel subfamily N member 4)
- GABRB3 (gamma-aminobutyric acid type A receptor subunit beta3)
- KCNMA1 (potassium calcium-activated channel subfamily M alpha 1)
- GRIN2A (glutamate ionotropic receptor NMDA type subunit 2A)
- KCNK3 (potassium two pore domain channel subfamily K member 3)
- GABRB2 (gamma-aminobutyric acid type A receptor subunit beta2)
- GABRA1 (gamma-aminobutyric acid type A receptor subunit alpha1)
- GABRD (gamma-aminobutyric acid type A receptor subunit delta)
- ATP5F1D (ATP synthase F1 subunit delta)
- GRIN3B (glutamate ionotropic receptor NMDA type subunit 3B)
- RHO (rhodopsin)
- GRIN3A (glutamate ionotropic receptor NMDA type subunit 3A)
- KCNK9 (potassium two pore domain channel subfamily K member 9)
- GABRP (gamma-aminobutyric acid type A receptor subunit pi)
- GLRA1 (glycine receptor alpha 1)
- CYP2B6 (cytochrome P450 family 2 subfamily B member 6)
- GNG2 (G protein subunit gamma 2)
- CYP2E1 (cytochrome P450 family 2 subfamily E member 1)
- GABRA4 (gamma-aminobutyric acid type A receptor subunit alpha4)
- GABRB1 (gamma-aminobutyric acid type A receptor subunit beta1)
- NPSR1 (neuropeptide S receptor 1)
- CYP2A6 (cytochrome P450 family 2 subfamily A member 6)
- GABRG1 (gamma-aminobutyric acid type A receptor subunit gamma1)
- GABRA2 (gamma-aminobutyric acid type A receptor subunit alpha2)

Link: http://www.drugbank.ca/drugs/DB01159
